Relations of Homo sapiens UNC13D in curated interaction databases, through Pathway Commons

UNC13D interacts with AACS (BioGRID) [PMID 26344197]; ANXA5 (BioGRID) [PMID 26344197]; ATG16L1 (BioGRID) [PMID 37689310]; CSTF3 (BioGRID) [PMID 35831314]; CUL5 (BioGRID) [PMID 22863883]; DDX39A (BioGRID) [PMID 32393512]; DPYSL2 (BioGRID) [PMID 26344197]; G6PD (BioGRID) [PMID 26344197]; GFAP (BioGRID) [PMID 34079125]; IRS1 (BioGRID) [PMID 35831314]; LMNA (BioGRID) [PMID 16248985]; LPP (BioGRID) [PMID 35831314]; MAGEA9 (BioGRID) [PMID 33961781]; MAGEA9B (BioGRID) [PMID 33961781]; PICALM (BioGRID) [PMID 26344197]; PMPCA (BioGRID) [PMID 35831314]; RAB27A (IntAct/BioGRID) [PMID 14699162, 16278825, 25312756]; RFFL (BioGRID) [PMID 30659120]; RHOG (IntAct) [PMID 33513601]; RPRD1A (BioGRID) [PMID 35831314]; TRIM67 (BioGRID) [PMID 36215168]; VPS37B (BioGRID) [PMID 22939629]; XRN2 (BioGRID) [PMID 22939629].